Phenotype: EEG with centrotemporal focal spike waves
Species: Homo sapiens
Database: Human Phenotype Ontology gene annotations
Description: EEG with focal sharp transient waves in the centrotemporal region of the brain (also known as the central sulcus), i.e., focal sharp waves of a duration less than 80 msec followed by a slow wave.
Identifier: HP:0012557
Parent terms: is a EEG with focal spike waves; is a EEG with centrotemporal epileptiform discharges

Genes with this phenotype in their diseases (4):
- GABRG2 (gamma-aminobutyric acid type A receptor subunit gamma2): Self-limited epilepsy with centrotemporal spikes (ORPHA:1945, very frequent)
- GRIN2A (glutamate ionotropic receptor NMDA type subunit 2A): Developmental and epileptic encephalopathy with spike-wave activation in sleep (ORPHA:725, frequent); Self-limited epilepsy with centrotemporal spikes (ORPHA:1945, very frequent); epilepsy, focal, with speech disorder and with or without impaired intellectual development (OMIM:245570, 21/39)
- IQSEC2 (IQ motif and Sec7 domain ArfGEF 2): Microduplication Xp11.22p11.23 syndrome (ORPHA:217377, frequent)
- SRPX2 (sushi repeat containing protein X-linked 2): Self-limited epilepsy with centrotemporal spikes (ORPHA:1945, very frequent)
